# NUSAP1

Organism: Homo sapiens
Source: Enrichr library BioPlex 2017
Set type: proteins that physically interact with the named protein or belong to its complex
Resource: http://bioplex.hms.harvard.edu/

Genes (10):
- CST6 (cystatin E/M)
- S100P (S100 calcium binding protein P)
- GSTA2 (glutathione S-transferase alpha 2)
- B2M (beta-2-microglobulin)
- MACIR (macrophage immunometabolism regulator)
- RANBP2 (RAN binding protein 2)
- GAPDHS (glyceraldehyde-3-phosphate dehydrogenase, spermatogenic)
- NUP153 (nucleoporin 153)
- HP1BP3 (heterochromatin protein 1 binding protein 3)
- RCC1 (regulator of chromosome condensation 1)
